Organism: Drosophila melanogaster
Source: FlyEnrichr library GO Biological Process GeneRIF Predicted zscore
Set type: genes predicted for the term from their co-expression with genes already linked to it

Genes (85):
18w, Antp, bou, bowl, Btk, Cad96Ca, Cad99C, CBP, chm, ci, crb, CtBP, dally, DCP2, Delta, Dlish, Dll, dlp, drl, ds, Duox, ec, ed, Egfr, eIF4A,
emc, en, esn, eyg, Fas3, fj, fng, ft, fz, fz2, GILT1, Gli, grh, grn, hbs, hid, Hsp27, hth, ihog, IKKepsilon, Inx2, Inx3, kkv, knk, Lrt,
magu, mew, mid, mirr, mth, N, nkd, noc, Nrg, Nrx-IV, numb, ogre, pcs, pon, Psi, rols, S, salm, sas, Ser, shf, shg, sinu, sn, ss,
ssp2, T48, tkv, Tollo, trn, ttk, uif, vari, Wnt4, wus

Set: lipid modification (GO:0030258)
